Organism: Candida dubliniensis CD36
Source: Gene Ontology annotations
Aspect: biological process
Evidence codes: IEA electronic annotation

Genes annotated directly (1):
- RAS1 (Ras family GTPase): acts upstream of or within, IEA

Further genes annotated to more specific terms (8):
APL4, GGA2, GEA2, APM1, APL2, RGD1, CD36_30650, BUD7

GO term: protein localization to plasma membrane
A process in which a protein is transported to, or maintained in, a specific location in the plasma membrane.
Identifier: GO:0072659
Parent terms: is a protein localization to membrane; is a protein localization to cell periphery
Child terms with annotated genes: Golgi to plasma membrane protein transport (4); endosome to plasma membrane protein transport (5)
